# ZNF318 (zinc finger protein 318)

Organism: Homo sapiens
Source: ChEA3 tissue library, osteoblast
Content: genes co-expressed with the factor in samples of this tissue

Co-expressed genes (300):
SON, NIPBL, PAXBP1, SETD2, NKTR, MYSM1, TOP2B, RFX7, OTUD4, NR2C2, NCOA1, ANKRD17, SPTAN1, SETD5, PRP4K, GPATCH8, BPTF, RBM26, NSD3, PHLPP2, KCTD3, RBBP6, THOC2, ATXN7, EP300,
YTHDC2, FOXJ3, TAF1, SCAF8, PRRC2C, MED23, BTAF1, PPP4R3A, SLF2, VDAC1P8, WNK1, KMT2A, FKTN, CNOT6L, NF1, ZNF354C, FNBP4, RAPGEF2, EIF4G2, TARBP1, RNF38, ICE1, ZKSCAN8, GON4L, SPEN,
PDS5A, AP1G1, ADNP, RBFOX2, NSD1, HIPK1, MIA3, ZNF655, CDK12, DAG1, POMT1, CCDC88A, SP1, SUN1, TEX14BP, RAD23B, GGNBP2, SF3B1, NAA16, PHIP, AHNAK, ZNF182, NCOA6, TSSK4, SFPQ,
TRRAP, DENND11, WDR26, REV1, EBF3, TEAD1, MTX3, WWC2, ASXL2, ZBTB40, ARHGAP35, PCNT, TGOLN2, DNAJC27, RALGAPB, TASOR2, BCLAF1, QSER1, TM9SF3, AFF4, CMTR2, TRAPPC11, PRDM4, XPO1, NPEPPS,
HNRNPDL, ZSCAN29, CCNT2, ZNF12, KLHDC10, QKI, KIAA0232, OGA, BMS1P4, GIT2, AKAP11, CBLL1, KIF1B, TNRC6A, ZNF594, PRPF39, SCAF11, RPS6KA3, ZNF852, PAXIP1, RBM33, CROT, TAOK1, MON2, SOS1,
RP13-33H18.1, MCM3AP, LATS1, ETAA1, KAT6A, UBN1, SLK, PIP4K2B, DYNC1H1, SPIN1, GTF2I, ZNF300, RPRD2, TRAPPC10, RBM12B, FAM168B, ZNF304, TMEM248, ZNF45, RBAK, USP24, SMCHD1, SEC24B, FAM120A, ARID4B,
IARS2, SMC5, CHD8, BRD10, STIM2, ARMCX5, PDIK1L, ZNF398, KRIT1, ZBED5, UBE4A, ZNF134, FBXO11, RAF1, LMBR1, SMG1, FHIP2A, LPGAT1, DGKE, RGL4, ATRN, ZNF418, FBXW2, AHCTF1, EMSY,
TJP1, SRSF11, USP48, ZNF558, SPOPL, BTN2A3P, STX16-NPEPL1, CDK5RAP2, ASH1L, ZFP91, KLRA1P, ZNF112, PPP2R5E, XPO4, VEZF1, RIMKLB, HP1BP3, STRN, MAP3K7, YLPM1, ZC3H11A, NUFIP2, KMT2E, TRIP12, TMEM131,
DDX5, ARHGEF12, RP11-536L3.4, RP11-110I1.5, NAPEPLD, GAPVD1, CRYZP1, NBPF1, SUGP2, CAMSAP2, ZNF441, PPM1A, FKBP15, JAM3, DSTNP1, ABI2, WAC, PAN3, CPNE3, UBN2, RP11-762H8.2, PBRM1, GOLGA8A, TACC1, PDE7A,
PLEKHA8, MARCHF6, ANKFY1, ARHGAP33, MTDH, BOD1L1, CLIC4, USP42, UBP1, CASD1, ZFP62, PGAP1, BCOR, ZNF621, TAB3, PUM2, PKN2, LAG3, TCERG1, ZNF75D, ZNF615, INO80, OR2C3, TENT4A, MSH5-SAPCD1,
NRIP1, BMPR2, ATP11B, SMARCAD1, ARID2, ZNF700, EPB41L2, USP38, NCOR1, SEPTIN2, USP47, MRPS31P5, PUM1, CCDC146, SYNJ1, TASOR, BAG5, UBXN7, PHF8, UFL1, CILK1, UBXN4, IPO8, LARP4B, SPTBN1,
MARCHF7, CEP290, PIK3R4, VPS36, CANX, EXOG, BRAF, C2orf69, SS18L1, SLC9A6, PRR14L, YOD1, INPP4A, PDZK1, OSBPL7, ELP1, PDPK1, MET, MSANTD2, HS2ST1, MED1, CTD-2010I16.1, LHX4, ASAP1, BACE1
